Transcription factor: SCX (scleraxis bHLH transcription factor)
Species: Homo sapiens
Database: ChEA3 tissue library, all tissues
Content: genes co-expressed with the factor in samples of this tissue

Co-expressed genes (300):
OPLAH, PRB1, LCN2, RP11-259G18.2, CBX3P4, MROH1, STPG3, HDC, MAPK15, AC007347.1, CLDN16, PLEKHN1, VN1R110P, CACNG8, CLC, D2HGDH, SMTN, NOXA1, MNMIP1, CPSF1, PARP10, AP2A2, PPP1R16A, HDAC10, FBXL6,
LZTR1, PRB2, AGAP3, EPS8L2, ARHGAP39, SAP25, SMARCD3, PMS2CL, PNPLA7, KIFC2, GPAA1, TSR3, LMF2, RP11-1396O13.2, RP11-130L8.3, SCRIB, SPSB3, PLXNA3, RHPN1, PIWIL1, H3P36, GLI4, PPDPF, FBXL4, GTPBP3,
NRBP2, GAL3ST4, MAP3K6, NACAD, EXTL1, LURAP1, AL132640.1, FTCDNL1, EMX2, PGPEP1, MATCAP1, ZNF302, LINGO1, TMEM259, ZNF775, CASTOR3P, ACAP3, CPA3, OR7E125P, LHX5, PPP1R12C, C1orf122, RASD1, CYP4F60P, ANKRD11,
IER5L, ITSN1, AF277315.13, CPT1B, SLC35D3, ZNF316, SLITRK1, RP11-192H23.4, GAPDHP42, ARVCF, TUBGCP6, APOL1, PTPN23, CYP51A1P3, EXOC3L4, NICOL1, ATP6V0C, RP11-325O24.5, MAN2C1, PILRB, RP11-529A4.4, CSNK1E, IDUA, ADGRF1, MAFK,
SELENOO, RP11-514P8.6, POLR3D, ZFTRAF1, HEXD, CUEDC1, NFATC2IP, RTN2, AKT1S1, LENG9, HSF1, MAB21L2, MEX3A, SV2A, CASKIN1, GPR153, CDH12P2, ANO8, ARHGEF10L, HSF4, ATG9B, TYMP, LRRC75B, MAPK11, PLXNB2,
PRRG3, PLXNB1, ZMIZ2, RP11-34P1.2, ALS2CL, LZTS2, PLK3, INPP5E, MS4A2, MIB2, CHAF1A, FAM171A2, TRAPPC4, CDK5RAP3, DPP8, ZFP41, VPS9D1, FBN3, VPS28, CACNB3, NGB, RHEX, DDX51, RP11-91P24.3, PLXNA1,
MROH6, FAM156A, ZDHHC8, SHC2, RHBDF1, IGHMBP2, AP3B2, SLC67A1, MGRN1, WASH6P, CHTF18, RIPOR1, ZNF579, CNGB1, SHARPIN, NCOR2, TMEM44, BCAP31P1, TMX4, EXD3, IRX4, KIFC3, ELMO3, RPRML, TNK2,
FIMP1, SLC4A2, MXD4, SBF1, ZFYVE27, SBNO2, CHMP4B, RTEL1, TAC1, ATF4, TMEM221, AP003419.11, OR7E128P, OGFR, MYADM, SAMD1, LTBR, KRT18P38, ZNF587P1, PTOV1, INF2, FBRSL1, MRPL41, MAGEF1, SLC2A4RG,
PAX8, MAP2K2, GPM6A, CHKB-CPT1B, SACK1H, RHOT2, NPDC1, GDI1, SREBF1, RP11-684B2.3, TLE5, CIC, PEX11G, ZSWIM8, DUTP2, ROGDI, TRIM56, PIP5K1C, CLCN7, CRLF2, GSK3A, ZNF787, MLLT1, GNB2, ANAPC2,
ST13P13, AMDHD1, RASA4B, PHF14, BCL3, RPL38P3, TONSL, WHRN, CTC-470C15.1, UBALD1, GPC1, RPL23AP32, AGRN, C3orf18, SPEG, TMEM234, SRSF4, DVL1, CDK11B, NELFB, ACHE, VAV2, ADGRB1, INTS1, AP5Z1,
RPS15AP38, RPL5, RADIL, DAPK3, SSBP4, RPS7P3, GAS2L1, RAPGEF3, ARFGAP1, TSHZ1, EPS8L1, RP11-561O4.1, KIF5C, RP11-235E17.5, ZNF205, AK8, JAG2, SHB, PRSS50, EFNA3, RING1, ZNF865, RFNG, ADCK5, ENKD1,
RP11-434D12.1, FAM193B, VWA1, KLHL17, CCDC57, TRPC2, CXXC5, ZNF692, GRINA, GNG5B, TAF1C, ATP1B1P1, NR2F6, SCAF1, DPP7, SGSM2, STRN4, MGAT3, SEMA4F, REC8, DIP2C-AS1, SPHK1, CEP131, NMUR1, CEMP1
